# protein localization to cilium (GO:0061512)

Organism: Caenorhabditis elegans
Source: WormEnrichr library GO Biological Process GeneRIF
Set type: genes linked to the term through PubMed papers that mention both

Genes (27):
ifta-1, klp-6, bbs-8, nphp-1, che-10, mks-3, cil-7, pkd-2, mksr-2, osm-3, grdn-1, arl-13, inpp-5K, nphp-4, egl-4, mks-1, xbx-1, osm-12, cwp-5, hgrs-1, nphp-2, lov-1, mapk-15, mksr-1, ajm-1,
stam-1, fbf-1
